Organism: Mus musculus
Source: miEAA, GO Annotations indirect mature

microRNAs (9):
- mmu-miR-129-5p
- mmu-miR-3108-5p
- mmu-miR-344d-3p
- mmu-miR-344e-3p
- mmu-miR-369-3p
- mmu-miR-374b-5p
- mmu-miR-410-3p
- mmu-miR-669f-3p
- mmu-miR-694

microRNA set: sterol transfer activity (GO:0120015)
